G65219TP
Homo sapiens, Harmonizome dataset GlyGen Glycosylated Proteins

Link: https://glygen.org/glycan/G65219TP
Set type: glycan
Association: protein-ligand (chemical) associations curated from protein association studies
Measurement: association by literature curation

Genes (8):
IGHA2, IGHG1, IGHM, IGHG2, IGHA1, IGHG4, IGHE, IGHG3
